# positive regulation of myeloid cell differentiation

Organism: Macaca mulatta
Source: Gene Ontology annotations
Aspect: biological process
Evidence codes: IBA biological aspect of ancestor; IEA electronic annotation

Any process that activates or increases the frequency, rate or extent of myeloid cell differentiation.

Genes annotated directly (3):
- CSF3 (colony stimulating factor 3): involved in, IBA; IEA
- FES (FES proto-oncogene, tyrosine kinase): involved in, IEA
- HOXA5 (homeobox A5): involved in, IEA

Further genes annotated to more specific terms (69):
- CD74 (CD74 molecule)
- HCLS1 (hematopoietic cell-specific Lyn substrate 1)
- DLK1 (delta like non-canonical Notch ligand 1)
- TESC (tescalcin)
- INHBA (inhibin subunit beta A)
- CSF1 (colony stimulating factor 1)
- DCSTAMP (dendrocyte expressed seven transmembrane protein)
- TREM2 (triggering receptor expressed on myeloid cells 2)
- HSF1 (heat shock transcription factor 1)
- RCOR1 (REST corepressor 1)
- STAT3 (signal transducer and activator of transcription 3)
- CASP8 (caspase 8)
- RUNX1 (RUNX family transcription factor 1)
- MTURN (maturin, neural progenitor differentiation regulator homolog)
- FADD (Fas associated via death domain)
- HMGB2 (high mobility group box 2)
- ACVR2A (activin A receptor type 2A)
- RIPK1 (receptor interacting serine/threonine kinase 1)
- NOTCH2 (notch receptor 2)
- IL17A (interleukin 17A)
- TAL1 (TAL bHLH transcription factor 1, erythroid differentiation factor)
- POU4F1 (POU class 4 homeobox 1)
- MAPK14 (mitogen-activated protein kinase 14)
- PRMT1 (protein arginine methyltransferase 1)
- IL23A (interleukin 23 subunit alpha)
- ACVR1B (activin A receptor type 1B)
- POU4F2 (POU class 4 homeobox 2)
- ZNF16 (zinc finger protein 16)
- IL34 (interleukin 34)
- GATA1 (GATA binding protein 1)
- BRD1 (bromodomain containing 1)
- PRKDC (protein kinase, DNA-activated, catalytic subunit)
- PLA2G3 (phospholipase A2 group III)
- RHEX (regulator of hemoglobinization and erythroid cell expansion)
- TNFSF11 (TNF superfamily member 11)
- MED1 (mediator complex subunit 1)
- IFNG (interferon gamma)
- SCIN (scinderin)
- TNFRSF11A (TNF receptor superfamily member 11a)
- KAT7 (lysine acetyltransferase 7)
- LOC720054 (heat shock 70 kDa protein 1A)
- STAT1 (signal transducer and activator of transcription 1)
- TGFB1 (transforming growth factor beta 1)
- EEIG1 (estrogen-induced osteoclastogenesis regulator 1)
- KDM1A (lysine demethylase 1A)
- MIMS2 (mitochondrial inner membrane scaffold 2)
- LEF1 (lymphoid enhancer binding factor 1)
- STAT5B (signal transducer and activator of transcription 5B)
- EVI2B (ecotropic viral integration site 2B)
- CCR1 (C-C motif chemokine receptor 1)
- CORO1C (coronin 1C)
- CD4 (CD4 molecule)
- THPO (thrombopoietin)
- PPARGC1B (PPARG coactivator 1 beta)
- PITHD1 (PITH domain containing 1)
- PF4 (platelet factor 4)
- HAX1 (HCLS1 associated protein X-1)
- ZFP36L1 (ZFP36 ring finger protein like 1)
- ISG15 (ISG15 ubiquitin like modifier)
- NCKAP1L (NCK associated protein 1 like)
- TMEM64 (transmembrane protein 64)
- TM4SF19 (transmembrane 4 L six family member 19)
- ABCB10 (ATP binding cassette subfamily B member 10)
- TNF (tumor necrosis factor)
- ETS1 (ETS proto-oncogene 1, transcription factor)
- IL12B (interleukin 12B)
- RAB7B (RAB7B, member RAS oncogene family)
- FAXDC2 (fatty acid hydroxylase domain containing 2)
- TRAF6 (TNF receptor associated factor 6)

Identifier: GO:0045639
Synonyms: up regulation of myeloid cell differentiation; up-regulation of myeloid cell differentiation; upregulation of myeloid cell differentiation
Parent terms: is a positive regulation of cell differentiation; is a regulation of myeloid cell differentiation
Regulates: positively regulates myeloid cell differentiation
Child terms with annotated genes: positive regulation of myeloid leukocyte differentiation (39); positive regulation of erythrocyte differentiation (24); positive regulation of megakaryocyte differentiation (11); positive regulation of platelet formation (1)
